# Benzoic Acid

Organism: Homo sapiens
Source: Harmonizome dataset CTD Gene-Chemical Interactions
Set type: chemical
Association: gene-chemical associations by manual literature curation
Measurement: association by literature curation

A compound comprising a benzene ring core carrying a carboxylic acid substituent. (Chemical Entities of Biological Interest Ontology, CHEBI_30746)

Genes (8):
GSTA1 FOSL1 MPO ORM2 IL33R VEGFA SLC16A1 PTGS2

Link: http://ctdbase.org/detail.go?type=chem&acc=D019817
